Organism: Mus musculus
Source: Alliance of Genome Resources curated wild-type expression
Aspect: anatomical structure

Genes expressed here (2):
- Pdx1 (pancreatic and duodenal homeobox 1): (TS20, knock-in reporter) PMID:18294628; (TS23, knock-in reporter) PMID:18294628
- Pkhd1 (polycystic kidney and hepatic disease 1): (TS28, RNA in situ) PMID:12191969

Further genes annotated to more specific terms (1):
- Cdh1 (cadherin 1)

Structure: hepatic duct extrahepatic part
Identifier: EMAPA:16844
Parent terms: is a extrahepatic bile duct; part of hepatic duct
Child terms with annotated genes: common hepatic duct (1)
